Cell type: T cells, Lung
Species: Homo sapiens
Database: singleCellBase
Subtypes: T follicular helper cells; T helper; T helper cells; CD4 rest; CD4 act 1; CD4 act 2; CD4 act 3; CD4 TRM rest; CD4 TRM act; CD4 Treg; CD8 EM/TRM rest; CD8 TRM rest; CD8 TEMRA; T-CELL 2�_D8+ T-cells; T-CELL 4�_D8+ T-cells; T-CELL 5�_D8+ T-cells; T-CELL 6�_atural killer cells; T-CELL 7�_egulatory T-cel
Papers: Host-Viral Infection Maps Reveal Signatures of Severe COVID-19 Patients | Regenerative lineages and immune-mediated pruning in lung cancer metastasis | Dissecting intratumoral myeloid cell plasticity by single cell RNA-seq | Proliferating SPP1/MERTK-expressing macrophages in idiopathic pulmonary fibrosis | Single-cell transcriptomics of human T cells reveals tissue and activation signatures in health and disease
Tissue: Lung

Markers, PMID 32479746 (2):
- CXCL13 (C-X-C motif chemokine ligand 13)
- PDCD1 (programmed cell death 1)

Markers, PMID 32042191 (8):
CD2 CD3D CD3E CD3G CD8A CTLA4 IFNG IL7R

Markers, PMID 31033233 (37):
ANP32B, APBB2, APOD, ASF1A, ATF2, BATF, BORA, CD28, CD38, CD70, CSF2, CTLA4, DDX50, DOK5, DPP4, E, FAM111A, FRYL, GOLGA8A, ICOS, IFNG, IL12RB2, ITM2A, LRBA, LTA,
NUP107, P1L4, PHF10, PPP2R5C, RPA1, SEC24C, SLC25A12, SRSF10, TRA, UBE2L3, YME1L1, ZBTB32

Markers, PMID 31221805 (1):
CD4

Markers, PMID 31624246 (4):
- CCR7 (C-C motif chemokine receptor 7)
- CD4 (CD4 molecule)
- SELL (selectin L)
- TCF7 (transcription factor 7)

Markers, PMID 31624246 (5):
- CD4 (CD4 molecule)
- IL4R (interleukin 4 receptor)
- MAL (mal, T cell differentiation protein (MAL blood group))
- SOCS1 (suppressor of cytokine signaling 1)
- STAT1 (signal transducer and activator of transcription 1)

Markers, PMID 31624246 (8):
- PSAT1 (phosphoserine aminotransferase 1)
- PYCR1 (pyrroline-5-carboxylate reductase 1)
- SOCS1 (suppressor of cytokine signaling 1)
- MAL (mal, T cell differentiation protein (MAL blood group))
- CD4 (CD4 molecule)
- IL4R (interleukin 4 receptor)
- MIR155HG (MIR155 host gene)
- STAT1 (signal transducer and activator of transcription 1)

Markers, PMID 31624246 (9):
- CD4 (CD4 molecule)
- IL2 (interleukin 2)
- MIR155HG (MIR155 host gene)
- NME1 (NME/NM23 nucleoside diphosphate kinase 1)
- ODC1 (ornithine decarboxylase 1)
- PSAT1 (phosphoserine aminotransferase 1)
- PYCR1 (pyrroline-5-carboxylate reductase 1)
- TNF (tumor necrosis factor)
- WARS1 (tryptophanyl-tRNA synthetase 1)

Markers, PMID 31624246 (3):
CD4, IFI6, LGALS3

Markers, PMID 31624246 (6):
- CD4 (CD4 molecule)
- CTLA4 (cytotoxic T-lymphocyte associated protein 4)
- IL2RA (interleukin 2 receptor subunit alpha)
- MAF (MAF bZIP transcription factor)
- TNFRSF18 (TNF receptor superfamily member 18)
- TNFRSF4 (TNF receptor superfamily member 4)

Markers, PMID 31624246 (8):
PMCH CD4 FOXP3 CTLA4 TIGIT IL2RA TNFRSF18 TNFRSF4

Markers, PMID 31624246 (3):
CD8A, JAML, KLRB1

Markers, PMID 31624246 (6):
CCL3, CD8A, GZMB, IFNG, CCL4, HOPX

Markers, PMID 31624246 (8):
NKG7 GNLY MYO1F KLRD1 CCL5 IFIT3 CD8A GZMK

Markers, PMID 29988129 (6):
- CD3D (CD3 delta subunit of T-cell receptor complex)
- KLRC1 (killer cell lectin like receptor C1)
- TRAC (T cell receptor alpha constant)
- TRBC1 (T cell receptor beta constant 1)
- TRBC2 (T cell receptor beta constant 2)
- TRDC (T cell receptor delta constant)

Markers, PMID 29988129 (7):
- LAG3 (lymphocyte activating 3)
- TRBC2 (T cell receptor beta constant 2)
- CD3D (CD3 delta subunit of T-cell receptor complex)
- CCL4L2 (C-C motif chemokine ligand 4 like 2)
- HAVCR2 (hepatitis A virus cellular receptor 2)
- TRBC1 (T cell receptor beta constant 1)
- TRAC (T cell receptor alpha constant)

Markers, PMID 29988129 (5):
- CD3D (CD3 delta subunit of T-cell receptor complex)
- GZMK (granzyme K)
- TRAC (T cell receptor alpha constant)
- TRBC1 (T cell receptor beta constant 1)
- TRBC2 (T cell receptor beta constant 2)

Markers, PMID 29988129 (10):
- KLRD1 (killer cell lectin like receptor D1)
- TRAC (T cell receptor alpha constant)
- CD3D (CD3 delta subunit of T-cell receptor complex)
- NKG7 (natural killer cell granule protein 7)
- PRF1 (perforin 1)
- KLRF1 (killer cell lectin like receptor F1)
- TRBC2 (T cell receptor beta constant 2)
- FGFBP2 (fibroblast growth factor binding protein 2)
- SPON2 (spondin 2)
- TRBC1 (T cell receptor beta constant 1)

Markers, PMID 29988129 (9):
AC133644.2, CD3D, IL2RA, LTB, TNFRSF18, TNFRSF4, TRAC, TRBC1, TRBC2

Markers, PMID 29988129 (15):
- PCLAF (PCNA clamp associated factor)
- TRBC2 (T cell receptor beta constant 2)
- TYMS (thymidylate synthetase)
- TK1 (thymidine kinase 1)
- TRBC1 (T cell receptor beta constant 1)
- CDK1 (cyclin dependent kinase 1)
- NUSAP1 (nucleolar and spindle associated protein 1)
- RRM2 (ribonucleotide reductase regulatory subunit M2)
- MKI67 (marker of proliferation Ki-67)
- PC (pyruvate carboxylase)
- HMGB2 (high mobility group box 2)
- TRAC (T cell receptor alpha constant)
- CD3D (CD3 delta subunit of T-cell receptor complex)
- ZWINT (ZW10 interacting kinetochore protein)
- H4C3 (H4 clustered histone 3)

Markers, PMID 29988129 (6):
TRBC2, TRAC, TRBC1, CD3D, CXCL13, ICA1

Markers, PMID 31033233 (17):
APBA2 APOL3 CTSW DUSP2 GNLY GZMA GZMH KLRB1 KLRD1 KLRF1 KLRK1 NKG7 RORA RUNX3 SIGIRR WHAMMP3 ZBTB16

Markers, PMID 31221805 (1):
- CD8A (CD8 subunit alpha)

Markers, PMID 31892341 (3):
- GNLY (granulysin)
- GZMB (granzyme B)
- PRF1 (perforin 1)

Markers, PMID 31405848 (1):
- CD3D (CD3 delta subunit of T-cell receptor complex)

Markers, PMID 32042191 (4):
CD2, CD3D, CD3E, IL7R

Markers, PMID 32385277 (4):
TRAC, CD3D, CD3E, CD3G

Markers, PMID 31892341 (2):
- FOXP3 (forkhead box P3)
- IL2RA (interleukin 2 receptor subunit alpha)

Markers, PMID 32042191 (4):
CD3D, CD2, CD3E, IL7R

Markers, PMID 32479746 (1):
- FOXP3 (forkhead box P3)

Markers, PMID 29988129 (5):
AC133644.2, IL2RA, LTB, TNFRSF18, TNFRSF4

Markers, PMID 31221805 (1):
- CD3D (CD3 delta subunit of T-cell receptor complex)

Markers, PMID 31892341 (3):
CD3E, CD4, CD8A

Markers, PMID 32327726 (3):
TRAC, CD3D, TRBC2

Markers, PMID 32398875 (1):
CD3D

Markers, PMID 32398875 (1):
- CD3D (CD3 delta subunit of T-cell receptor complex)

Markers, PMID 32398875 (1):
- CD3D (CD3 delta subunit of T-cell receptor complex)

Markers, PMID 32398875 (1):
CD3D

Markers, PMID 32398875 (1):
CD3D

Markers, PMID 32413319 (2):
CD3D, CD3E

Markers, PMID 32549766 (3):
- TRAC (T cell receptor alpha constant)
- CD3D (CD3 delta subunit of T-cell receptor complex)
- TRBC2 (T cell receptor beta constant 2)

Markers, PMID 32580738 (2):
- CD3E (CD3 epsilon subunit of T-cell receptor complex)
- CD69 (CD69 molecule)

Markers, PMID 32580738 (2):
FOXP3, IL2RA

Markers, PMID 33144684 (10):
CD2 CD27 CD28 CD3D CD3E CD3G CD69 TRAC TRBC1 TRBC2
